origin recognition complex
Bos taurus, Gene Ontology annotations

A multisubunit complex that is located at the replication origins of a chromosome.

Identifier: GO:0000808
Synonyms: ORC; origin of replication recognition complex
Parent terms: is a protein-containing complex; part of chromosome
Child terms with annotated genes: nuclear origin of replication recognition complex (8)
Aspect: cellular component
Evidence codes: IEA electronic annotation

Genes annotated directly: part of, IEA (6):
ORC1 ORC2 ORC3 ORC4 ORC5 ORC6

Further genes annotated to more specific terms (2):
MCM2, LRWD1
